GO term: histone H2B C-terminal K residue ubiquitin ligase activity
Species: Candida tropicalis MYA-3404
Database: Gene Ontology annotations
Description: Catalysis of the transfer of a ubiquitin molecule to a histone 2B at the conserved C-terminal lysine (K) residue. The last K residue is at position 119 in fission yeast, 123 in budding yeast, and 120 in mammals.
Identifier: GO:0140850
Synonyms: histone H2B conserved C-terminal lysine ubiquitin ligase activity; histone H2B-K120 ubiquitin ligase activity; histone H2BK120 ubiquitin ligase activity; histone ubiquitin ligase activity (H2B-K120 specific)
Parent terms: is a histone H2B ubiquitin ligase activity
Aspect: molecular function
Evidence codes: IEA electronic annotation

Genes annotated directly (1):
- BRE1 (E3 ubiquitin-protein ligase): enables, IEA
